# Meesmann corneal dystrophy 1

Organism: Danio rerio
Source: Alliance of Genome Resources disease annotations
Evidence codes: IEA electronic annotation

A Messmann corneal dystrophy that is characterized by the presence of multitudinous microcysts within the anterior epithelium and that has material basis in heterozygous mutation in the KRT12 gene on chromosome 17q21.

Associated genes (2):
- krt97 (keratin 97): implicated via orthology, IEA based on KRT12 (Hsa)
- krt96 (keratin 96): implicated via orthology, IEA based on KRT12 (Hsa)

Identifier: DOID:0080670
Synonyms: MECD1
Parent terms: is a autosomal dominant disease; is a Meesmann corneal dystrophy
